Organism: Homo sapiens
Source: Harmonizome dataset HMDB Metabolites of Enzymes
Set type: metabolite
Association: protein-metabolite associations by manual literature curation
Measurement: association by literature curation

Genes (7):
CYP1A2, ATP1A1, CYP2C19, ATP4A, CYP3A4, ATP12A, CYP2C9

Set: Pantoprazole
A member of the class of benzimidazoles that is 1H-benzimidazole substituted by a difluoromethoxy group at position 5 and a [(3,4-dimethoxypyridin-2-yl)methyl]sulfinyl group at position 2. (Chemical Entities of Biological Interest Ontology, CHEBI_7915)
Link: http://www.hmdb.ca/metabolites/HMDB05017
